GO term: heterophilic cell-cell adhesion
Species: Dictyostelium discoideum
Database: Gene Ontology annotations
Description: The attachment of an adhesion molecule in one cell to a nonidentical adhesion molecule in an adjacent cell.
Identifier: GO:0007157
Parent terms: is a cell-cell adhesion
Aspect: biological process
Evidence codes: IDA direct assay; IMP mutant phenotype

Genes annotated directly (3):
- cadA (calcium-dependent cell adhesion molecule-1): involved in, IDA (part of biological process involved in interaction with symbiont) PMID:31355329
- tgrB1 (IPT/TIG domain-containing protein): involved in, IDA (has input tgrC1; part of sorocarp development) PMID:23477311
- tgrC1 (IPT/TIG domain-containing protein): involved in, IMP PMID:11071787; IDA (has input tgrB1) PMID:23477311
